GO term: regulation of cholesterol import
Species: Xenopus laevis
Database: Gene Ontology annotations
Description: Any process that modulates the rate, frequency or extent of cholesterol import. Cholesterol import is the directed movement of cholesterol into a cell or organelle.
Identifier: GO:0060620
Parent terms: is a regulation of cholesterol transport
Regulates: regulates cholesterol import
Aspect: biological process
Evidence codes: ISS sequence or structural similarity

Genes annotated directly (1):
- lamtor1.S (late endosomal/lysosomal adaptor, MAPK and MTOR activator 1 S homeolog): acts upstream of or within, ISS
